# GBD domain binding

Organism: Gallus gallus
Source: Gene Ontology annotations
Aspect: molecular function
Evidence codes: IEA electronic annotation

Binding to a GTPase protein binding domain (GDB) domain. The GBD is a short motif, including a minimum region of 16 amino acids, identified in proteins that bind to small GTPases such as Cdc42 and Rac.

Genes annotated directly (2):
- CDC42 (cell division cycle 42): enables, IEA
- RHOQ (ras homolog family member Q): enables, IEA

Identifier: GO:0032427
Synonyms: Cdc42/Rac interactive binding motif binding; CRIB motif binding; P21-Rho-binding domain binding; PMD binding
Parent terms: is a protein domain specific binding
